Organism: Homo sapiens
Source: Harmonizome dataset GTEx Tissue Gene Expression Profiles
Set type: tissue
Association: gene-tissue associations by differential expression of gene across tissues
Measurement: gene expression by RNA-seq

High expression (1524):
CFAP126, OR2V2, PPP1R26P2, TPM3P2, GARIN4, IER2, OVGP1, IMPG2, FAM138A, KCNRG, ECEL1P3, FOS, USP17L13, EFCAB10, CNGB3, CTAG1A, CCDC17, CFAP157, ZNF474, APOBEC4, GAPDHP25, DUXAP5, ODAD1, CFAP100, NFKBIZ,
FABP5P14, PPP1R2P10, CFL1P2, EGR1, DNAH10, CNGA4, MAP3K19, LRRC46, DAZAP2P1, AKAP14, OR12D1, CCDC81, SOCS3, SERPINE3, TEKT4, ZMYND10-AS1, HNRNPA1P15, NEK5, KCND1, GARIN5B, DNAI2, RANP3, RNU1-19P, DCDC2B, CCDC71L,
LRRC71, PPP1R15B, ZFP36, OR2J2, COX6B1P1, CIMIP1, SNORD16, JUNB, MTCYBP3, PGGT1BP2, BLACE, HNRNPA1P55, TUBB3P1, DRC2, C1orf87, SLC25A51P3, GAS2L2, OR2H4P, OR7A3P, CFAP52, CDHR4, FLJ45079, CATSPERD, RNU5E-6P, DNAJB13,
TRANK1, RPS26P35, AGBL2, TUBA4B, SAXO2, NOS2P1, NXF3, FOSB, ZMYND10, UBE2NL, ATP8B4, TEKT1, PTP4A1P7, SLC25A3P1, MIR452, DYDC2, GRIN3B, CFAP45, C11orf16, TAS2R7, C1orf141, DNAH12, TMEM212, DEFB109B, CDHR3,
RNVU1-20, RBM34, ARMC3, SSXP10, HSPA8P7, POTEB, FAM74A4, HOATZ, OR5V1, PFN1P4, SNORD68, HMGN2P22, LDLRAD1, HMGN2P18, RSPH10B, RPS3AP34, IRF2BPL, MIR4786, IQCJ-SCHIP1-AS1, WDR38, CFAP77, CCDC33, JUN, CFAP73, OR2V1,
TTLL10-AS1, RSPH10B2, OR5W2, ADGB, MYCLP1, PYDC2, NOP56P1, SELE, FSCN3, POM121L4P, CFAP141, C11orf52, ST7-AS2, TTLL10, RNF7P1, SNORD73A, C7orf57, SOCS5P5, NRBF2P4, RRM2P2, RSPH4A, ZNF295-AS1, OPN1LW, MYC, DNAAF3,
CCNQP1, OR6C74, DNAH3, SPANXN2, TMEM190, OR5AC2, CSRNP1, ZFP42, LINC00333, PRSS33, EFHB, ST13P16, DTHD1, HMGN2P7, MIR3613, DRC5, MBD3L1, SERTAD3, CFAP107, ATF3, TPPP3, OR1E3, DYNLT4, SPANXD, RPS17P5,
PSMA2, ZBBX, UMODL1, SCGB1D4, MIDN, OR11M1P, LINC00929, PCMTD1P2, TERF1P4, PP2D1, MRPL45P1, MIR3671, DRC7, RPS3AP12, OR6C76, CCDC78, SCGB1D1, FHAD1, OR52A1, OR51I2, LONRF2, PRR29, OR4C12, OR9Q2, BTG2,
OR4F2P, FOXJ1, DRC1, OTUD6A, DYNLT5, LRRC3C, VWA3B, OR7E136P, DNAAF6, TTC29, COX5AP2, PRELID1P3, SPMIP6, RPS3AP44, CFAP53, LRRC43, DNAAF1, IGLVIVOR22-2, NBPF22P, LMNTD1, RNU4-9P, TBCAP1, PCBP2P3, CFAP57, OR51K1P,
CFAP74, SNTN, STOML3, EIF4BP9, MIR10B, ITCH-IT1, TMEM231, TEKT3, THAP12P9, GOLGA2P6, KLF8P1, DEFB122, OR2J1, RPL17P33, UBE2L5, OR7E55P, USP2-AS1, RNY4P4, RPL5P7, OR1S1, SPDYE8, RNU4ATAC, RNA5SP237, SPAG8, OR5M10,
NXNL2, ANAPC4, DYNLRB2, DNAAF8, RPS2P52, SRGAP3-AS2, OR7E156P, SLC25A5P9, SUPT20HL2, OR5A2, LYZL1, MIR4784, CFAP276, MAPK15, PSMD12P1, CCDC89, SPATA17, CAPS, OR4X2, SUMO2P8, OR7E23P, C22orf15, BRS3, OR52E3P, MIR548H1,
OR5K3, C10orf95, MIR1225, DAW1, CFAP58, SPA17P1, MIR3164, SCP2D1-AS1, CRISP2, TIPARP, OR7G1, TUSC1, DDX6P1, HNRNPDLP2, TEKT2, DNAH9, ECT2L, BOC, FAM74A6, GSTTP2, KRT18P16, MIR22HG, CHCHD4P4, ZNF679, OR7E103P,
NPM1P29, RPS23P4, OR2H1, RNF5P1, HMGB3P15, RIBC2, HMGN2P36, BCHE, CFAP210, UQCRC2P1, ZNF402P, CIMIP5, MIR631, DYDC1, DLEC1, SRMP1, CCDC180, OR8H3, EEF1A1P33, ANTXRL, CFAP300, SRP68P1, ARHGAP26-AS1, KRT8P19, CCDC146,
OR2B4P, OR51L1, LINC00572, PNRC1, LINC00555, MIR4285, SPDYE2B, FAM216B, OR56A4, RPL7AP38, OR52I1, RBM22P3, ADH5P2, SNORA33, CFAP65, RNA5SP68, EEF1B2P4, MIR24-2, DNAI4, MIR4526, NPM1P33, HSPD1P3, FAM74A1, OR2G1P, SPATS1,
SNORA2B, CAPSL, KRTAP27-1, ODAD4, PTP4A1P2, ADAMTS3, RNU6-48P, RPS3AP50, SNORA79, IGHV1OR15-9, MAPK1IP1L, C4orf51, RNA5SP513, CFAP54, OR2B2, GMNC, MRPL51P2, TTC16, CFAP46, BCL9, DKKL1, MIR3620, CLCF1, MNS1, WDR49,
IFITM3, TPRKB, FTH1P21, RPL34P1, NEFHP1, SNORA80A, RNY4P6, IQCB2P, GUCY2F, SNORD13, RPL19P18, EGR3, DDX3X, RPL21P107, SHC1P1, DUSP1, FAM74A3, NDUFA2, OR5B17, TTLL9, SERTAD1, SNORD83A, OR51Q1, SSU72L6, ALG1L8P,
ZNF479, H2AZP6, BANF1P1, OR7E37P, CROCC, OR4S2, RP1, ZNF776, MIR4777, RPS3AP15, UBBP2, CLCP2, CIMAP1B, NME9, AKR1B1P7, CCN1, RIBC1, HIGD1AP17, ARGFXP1, CFAP47, MEP1AP4, OR2M5, MSANTD2P1, RSPH9, DNAH2,
MIR548I2, TTLL7-IT1, LAP3P2, MIR3622B, ANKMY1, SDR42E2, TRA2B, GASK1A, CIMAP1A, RPS15AP40, FAM81B, PPP1R10P1, FGF14-AS1, DNM1P35, HMGB3P20, NPM1P35, CCDC40, LRRC23, ADAM3B, PPIL6, PPP1R42, CFAP96, MCL1, MARK2P12, MIR1238,
RNF150, CFAP299, SPZ1, SPATA31G1, DNAAF2, KLHL15, SPATA18, CIBAR2, WDR77, FLACC1, SNORD116-8, CIMAP3, SLC9C2, C2orf76, TCF23, CFAP161, ERF, OR4C46, OR6X1, SPO11, ADGRG4, OR2B3, OR7E129P, RARRES1, ZCCHC12,
HMGN2P8, LRRC18, RUVBL2, MIR27B, CFAP43, PAEP, DRC3, MIR3074, RUVBL1, ROPN1L, OR51V1, RERG, RNU5E-1, FOXB2, RFX2, DNAI1, IK, ARMC2, SNORD3B-1, NXT1, NPM1P41, SOX3, RNY4P3, GOT2P1, FAIM,
TMEM232, HNRNPA1P68, ANGPTL1, HIF1AP1, DZIP1L, OR6C4, OR51AB1P, MIR454, FBH1, DAOA-AS1, OR5M1, SFPQP1, OR2M7, VWA3A, OR4D7P, ENKUR, ELOA3P, SLC24A3, PCMTD1P1, RNF122, TTC34, C1QTNF8, DNAH11, GAPDHP73, LKAAEAR1,
C6orf118, OR2J4P, JUND, RPL5P19, STMND1, USP17L14P, MYADM, PIK3R2, KRT18P35, DEFB124, GAPDHP72, FGFR3P6, CCDC13, HSPA8P9, HMGA1P8, LCN10, PMM2P1, RBBP4P3, NR4A1, DRC12, OR11H2, DCAF8L2, SEL1L2, HNRNPA1P20, RNA5SP201,
OR10R2, RPL5P11, CLXN, STRA8, FAM227A, DNAH6, IFNA10, OR13C4, RPP38-DT, FOXO1B, TIPE3, PRSS30P, ATP4B, PLPPR3, ANXA2P3, NPVF, RPL3P11, MEIS3, SPATA4, RERG-IT1, TFAP2D, LINC00028, MIR3188, MTND5P19, RPL9P3,
MCCD1P2, ZNF473, NOLC1, C11orf96, HOXA3, RNU5B-4P, OR10G7, CBX8, SLITRK3, PI15, LGI2, IFNA17, CFAP144, GJB7, C21orf58, CEND1P1, OR52I2, RPL37AP1, PIERCE1, LRRC36, ADCY8, FDPSP1, PPP1R15A, OR52N5, FAM177A1P1,
RBMXL1, SCARNA6, SEM1P1, CIMIP6, MEIG1, HOXC4, BPESC1, IRF5P1, ABITRAMP1, CGB1, MS4A12, ODAD2, RPL7AP71, OR5M3, NPM1P14, ZXDB, RSPH1, DENND2A, DHX9P1, ADGRG2, DENND2B, HAS1, DRC10, RPS20P21, CTPS1,
DSPP, TSC22D2, OR5M7P, CCDC157, MSLN, RAP2C, POMGNT2, OR7E29P, SPAG6, EIF4A3, MIR3178, CNOT7P1, SIAH3, DDX10, LINC02113, SNAPC2, SPEF1, IGHV3OR16-6, RNA5SP502, MMP19, CDKN1A, SERPINI2, RNU5F-1, OR8K5, CLEC11A,
OR2B8, RAC1P5, ERH, CDC42EP4, RPL39P36, PCDHB1, TXNDC8, CCNL1, MIR1302-8, PARP4P1, SERTM1, RPL24P8, OR4K2, AGTR2, WDR93, MIR181D, TSHR, UBXN10, RPL35AP4, ATP5F1BP1, RPS7P12, GPR156, PTTG3P, KRTAP15-1, MSLNL,
OR13C8, NXF2, SINHCAFP2, TGIF2P1, TFDP3, SMC5-DT, DNM1P50, ALPG, FAM138C, TDRD12, TPI1P3, MYCBPAP, RPSAP2, KIAA1210, SPMIP9, AK8, CRISPLD2, ODAD3, MT1JP, OR7A10, MAK, RABL2B, SLC25A25, TMEM185B, SYS1-DBNDD2,
GPR161, RNA5SP289, EPPIN, ALOX15P2, SPAG17, MAGEA7P, PIGFP2, OR4F15, OR4N2, CFAP90, OR11G2, EIF3FP1, HSPD1P21, HOXB4, FANK1, CDON, OR52L2P, ZNF48, ALPP, RPL30P11, TOGARAM2, CFAP95, NR4A3, TET1P1, C2orf81,
MIR597, GMCL2, PRAMEF12, MIR320C1, HOXA5, TSNAXIP1, ACTRT3, ANKRD66, LOC100419842, FAM220CP, MROH9, NPM1P8, RSU1P2, ANKRD45, DYNC2I1, OR51I1, GFPT2, CGREF1, MIR503HG, CYCSP25, FAT1P1, ZNF90P2, TAF1L, SUPT20HL1, OR7E36P,
OR1M1, CNOT7P2, WFDC6, TSGA10, PAX2, DRC11L, TRIM53AP, OR9A1P, OR4F17, IFT54, PIH1D2, OR5D13, HLA-N, NGF, IFNA7, RPL30P7, OR2B11, OR6C2, MIR573, MIR4712, BCAN, H2BW2, C7, KCNG1, OR7E46P,
RPS4XP18, HOXA4, NPIPA7, CHAMP1, GPR32P1, ADCYAP1R1, GAS1, GATA2, HPYR1, MOCS1P1, NXPE3, SPACA9, ADAMTS1, CCL7, MEIS1-AS3, TOMM5, PBX1, GFRA1, COPS5P1, GVQW1, KRTAP10-13P, MAN1A2, OR5T2, HHATL-AS1, H2BP6,
BNC2, GUCY1A2, MAMDC2, RPS15AP25, AKAP17BP, IGFBP5, IFNW1, RPE65, OR7A17, C1orf54, SLC7A8, SSBP4, GSTA3, LINC00681, ANKRD63, AXIN2, KRTAP22-1, OR4E2, RRAGA, ANKRD30BP3, NEK10, CLYBL-AS1, OR14J1, OR51F1, DCAF12L2,
KIF24, RBBP6, FGF14-IT1, MARCHF10, WNT8A, MTFMT, CEP43, LRRC2-AS1, CATIP, H2AB3, VN1R12P, MIR3183, HMGB1P45, OR12D3, EFHC2, RPL5P12, H3C1, MIR1287, KLK3, RN7SKP5, SHANK1, PPP2R2DP1, GOT1L1, KRT8P43, CIMAP1C,
KLF10, SSTR4, ZNF716, HOXA6, SCO2, OR5K1, AGBL5-AS1, PRAMEF22, SLIT2-IT1, EFHC1, TSPEAR-AS2, TYW2, RPEP3, FOXD4L6, CFAP70, ANKUB1, KRT8P24, RSU1P1, CYCSP39, RPA2P3, TUBB8P9, CC2D2A, LDLRAD4, OR4K5, SERPINF1,
PAGE4, CES4A, DNAI7, TRAF5, SEMA5A-AS1, PTGIS, MICAL3, LRRIQ1, SNORA71C, LINC00852, CSPP1, DNAI3, ZBED3-AS1, MINDY4B, ING1, PRSS37, ZNF639, HNRNPA1P74, GOLGA6B, C3, NPM1P42, HMGN4, CZIB, HNRNPA1P46, RNF139,
PDE1C, CETN2, LINC02603, SF3A3, RNF133, CARM1LP, RIPOR3, BTG4, MS4A6E, IL3, CCNA1, SLC37A3, OR5T3, KRT8P7, ANKRD26P4, KCNK15, HNRNPA0, SUB1P1, DBIP1, RPS3AP43, MED15P5, FKBP6, UTF1, OOSP2, RHOB,
SLC9B1P2, CFAP251, TBR1, ATP2B4, MIR3657, CIMIP4, SNORD72, DCAF12L1, CC2D2B, OR1D4, SPATA31B1P, LINC00904, WDR86-AS1, OBP2A, LDHAP7, MIR4697, PCF11, RNU6-45P, DNAJB1P1, TTC21A, OR5F2P, MIR186, OR10AG1, ALG1L2, CDRT4,
GPC6-AS1, MAMDC2-AS1, NPM1P51, ZFX-AS1, LONRF2P2, RNA5SP490, CAPS2, EFCAB12, CYCSP52, PLTP, RPL4P2, IL17RD, FMC1, MPZL1, XXYLT1-AS1, DLGAP1-AS4, AK7, RNA5SP450, FAM110D, B3GLCT, SOX18, WRAP53, HOXA-AS2, OR2T12, GP5,
TMLHE-AS1, CCDC162P, LGMNP1, MAP3K8, TRIOBP, CEBPD, RGS9, RNU5D-1, LINC00314, HOXA-AS3, ALX1, FAM106A, LAP3P1, MIR1255A, RFXAP, TRBV5-3, KLHL11, DORIP1, GAPDHP37, LRCOL1, GRXCR1, HMGB1P44, PRAMEF4, VN1R4, OR6V1,
HMGB1P16, RFX3, TRBV5-7, AMD1P2, OR8B8, RPIAP1, PPRC1, DRC9, TSPEAR-AS1, ATP5MC1P3, TAS1R2, GPC5-AS1, RIIAD1, RXFP2, MFGE8, GJA10, RSPO3, HOXA2, ECEL1P2, GM2AP2, MTND2P16, SLFNL1, FAM181A-AS1, USP1, RAB11FIP2,
TRIM34, OSR2, ZDHHC11, SNORD96A, OR4A4P, ADPRS, SSR3, ANKDD1B, IFNWP15, RNU6-9, HNRNPA1P23, CH25H, DNM1P34, HYDIN, ATP6V0C, HMGN2P31, CACNG6, RAX2, MAPK6P4, MIR1302-5, SUN5, RNA5SP512, SLC25A5P7, HNRNPDP1, IGF2,
OR8H1, OR9A3P, MORN3, OR4D2, MIR181B1, WT1, RNU6-8, ANKRD30BL, MAK16, BMP1, NBPF17P, BBOF1, LINC00473, PTPN20CP, IL20, CTNNBL1, FTLP12, SRF, EIF3LP2, SPTY2D1, ZFPM2, OR11H13P, USP12-AS1, MESTP3, PABIR3,
ATP5MFP3, FAM86HP, OR4F14P, MORN1, TMEM248, SEC14L1P1, KIAA0753, MIR5001, SMC1A, MUC16, EXOSC3P1, C2orf66, LRRC63, OR9K2, NAP1L4P3, ZFP92, WDR82P1, NR2C1, CLNS1AP1, PTGFRN, ANKRD18CP, MIR2117, TSEN15, AGO2, GMFBP1,
E2F6, IQUB, LUZP4P1, HNRNPU, PPIAP20, ATP6V1G1P6, SUMO1P2, VN1R67P, VHLL, NPM1P31, SNORD14B, LINC00560, SETP2, MTND2P5, IGHV7-34-1, LINC00388, DSCR4, MEIS1, BTAF1, FBXO47, ACSBG2, PRR9, TRPC6P1, ZFX, OR51T1,
OR11H1, TUBA3E, AMIGO2, LYPD1, VTI1BP4, ZNF331, SUSD5, PCGEM1, CIMIP2B, ZNF728, CLCA1, GRPEL2P2, GOSR1, NAF1, BMP15, NR2F1, PAX8, EVA1C, GJC2, RTL6, BEAN1, EMD, KCTD20, PLG, MIR4516,
INAFM2, RPL5P29, LIMS3, STING1, OSCP1, ASB14, VN1R85P, TEX36, LRTOMT, MBD3, SP9, KNCN, CITED2, RPP38, MTAPP1, FOXD4L3, OR4K14, PSMC1P12, KMT5C, TTLL6, MIR221, PKD2, MIR642A, MED15P9, PDCL3P7,
MIR602, GRIFIN, DEUP1, PRAMEF1, OR2Z1, RBBP4P1, RNA5SP309, PRSS54, RPL3P7, TTLL8, OPTC, ERICH3, OOSP1, RGS22, SCN1A, MSH6, MORN5, CICP7, ALG1L3P, BCAR4, OR13C9, MDH1B, OR7E96P, CCDC170, KBTBD6,
HIGD1AP12, URB2, DDX18, OR4D11, RPL21P54, HNRNPR, SNORD103A, OR5H1, DAXX, KCTD15, TATDN2P1, PTCHD3P3, SETMAR, MRPS21P6, BMI1, KLF2, HLFP1, GREB1L, RNA5SP194, MEGF6, HNRNPH1P3, HYDIN2, RPL21P110, HOXA7, LL0XNC01-116E7.2,
OR4S1, MAOB, HOXC5, SNRPGP9, RAB36, PPP1R13B-DT, LRRC56, LRGUK, PRKCG, BRIX1, SAXO4, ATOH1, PRSS38, TERB2, C5orf52, CCL2, POLR1F, CCDC138, TRIM73, EFCAB6, XRCC6P5, BTF3P12, OR4K11P, RASL11A, PCDHB15,
EEF1AKMT1, LINC01014, H1-8, LINC00629, KIF27, SNRPGP10, LRRC53, OR1F1, SLC25A5P2, UBR7, OR8K3, NUFIP1P1, MELTF, ZNF564, CLEC20A, MIR548I1, FAM138B, LEKR1, NPHP1, RSPH6A, RPL26P9, EMX2, OR4A15, BASP1P1, HNRNPA1P61,
MRPL35P2, LEMD1-AS1, TNFSF14, FOXL2NB, ZNF92P2, KLK2, LIAT1, S1PR2, DNAH7, LCN9, CTAGE1, RPL29P2, MIR4999, MINDY4, MNT, NUS1P4, ADRB3, RPL7P41, ACTN4P2, CCDC73, OR6T1, PGBP, TUNAR, FYB2, SLC19A2,
SCARNA15, WDR54, VN1R78P, ASNSP5, MAFF, MARCO, LRRC10B, DHFR2, GAPDHP31, CLEC4G, FRMD7, RAI2, UROC1, OR7E163P, TSPY1, NXF2B, KLHL4, HAPLN2, TAAR5, SFTPA3P, SLC10A1, GRIA2, PGK1P2, CCDC175, RNU1-22P,
MROH5, RSPH14, SKA2P1, OR2B7P, DRC8, NUS1P2, CCDC144NL, GPR32, AHCYP5, PSMC1P10, FAM90A10, SH3BGRL, VTI1BP1, RNU6-50P, RAG2, PGR, MRGPRF, CYP1B1-AS1, PGBD1, LINC00621, ASS1P7, MIR219A1, ESR1, UNC93B2, TENT4B,
CBX3P2, FBXO21, OR10K2, FAM90A24, TCF24, UTP23, STK33, MEIS1-AS2, SRSF7, GNG5P3, RPL31P57, DGKB, ACP4, TULP1, LRRN2, CYP1B1, R3HDML, ABHD13, ZBED1P1, SLC47A2, MRPS18C, GLRXP3, KCNC3, SPATA41, MINAR2,
RAD21L1, OR5AS1, ZNF286A, SAMD15, SERPINA13P, RIOK2, OR7G2, C1DP2, CCDC27, OR10H2, SPATA31A6, INMT, IL5RA, FAM86C2P, SAMD11, MIR3940, ABCF2P1, UFL1-AS1, VSIG4, COQ7, FPGS, SPA17, ZNF652P1, FAM181A, C19orf18,
OR1F12P, MED30, CFAP119, PSMA6P3, MRTO4, MT1B, DPY19L2P2, RABL2A, MC3R, PIGT, PPP1R14BP5, RETNLB, FAM86B1, TEX44, GDI2P1, OR5D16, PKHD1L1, PDK3, BEST4, SNORD116-13, CYB5D1, RSPO1, ITPR1, MIR519A2, WDR1,
CCDC198, WASIR1, ADAMTS19-AS1, CFB, KIF6, ATP8B2, CEACAMP1, PTCHD3P2, PGAM1P12, EIF4A1P5, RNA5SP246, CCR10, SPATS2L, HMGB3P6, FOXL2, NOXRED1, PDE8B, CABCOCO1, OR7E157P, SCARA3, PSPC1, IGSF9B, HES3, CEP70, TMEM221,
OR2F2, RIMBP2, ZNF771, PPM1K, AK4P2, RNU1-28P, JMJD8, NEGR1-IT1, AMY1C, ADAMTS4, ZNF317P1, MGP, SRPX, OR5H2, EEFSEC, ZNF614, SOX17, GAPDHP51, BAIAP3, GUCA2A, ZNF676, RPL32P34, ABCC5-AS1, RNA5SP101, SNORD10,
RPL21P131, OR51F2, MIR3944, DPPA5P1, ZNF32-AS3, MRPL23-AS1, ZSCAN25, AMELX, ZBTB39, SLF2, SNORA55, ANKRD16, CST13P, RPL39L, MAP7D3, H2BW1, MIR27A, PTPRT, KRTAP10-10, SRGAP3-AS1, INMT-MINDY4, FSHR, OR12D2, TRMT61A, UNC93B4,
OR4D9, CUBNP3, SGF29, FAM90A13, CCNJ, CACNA1A, ZNF23, BCORL1, CPZ, ARHGAP26-IT1, UCHL1-DT, PRDM14, ZSCAN21, ERCC4, CTTNBP2, EIF4A1, RBPMSLP, PWWP2AP1, STAR, ZNF425, IGHV3-75, KRTAP10-2, PRIMPOL, PFN1P12

Low expression (1209):
RPS4XP3 SETP5 SLC18A1 KRTAP1-1 TPMTP2 VDAC1P4 GAGE1 GPR158-AS1 HNRNPA1P57 GAPDHP39 OR2C3 OR7E53P INSL4 RPEP4 TBL1XR1-AS1 PDHA2 MTND5P15 SERPINH1P1 IFNA21 RPSAP53 SNORD121B SF3A3P2 KRT8P42 TRBV7-8 SVOP
PABPC1P1 ALG3P1 ZDHHC22 COX7B2 LOC101928880 ODF1 TAF13P2 GABRR3 GNG5B SPATA3 FDX1P2 TMEM161BP1 RPL21P123 FYTTD1P1 FAM230A OR52L1 PRPF38AP2 CCNB1IP1P1 OR3A1 MIR941-2 PRSS55 SNORD88A ATP5F1CP1 RPL12P11 C9orf57
HNRNPCP8 HNRNPCP6 H3C2 TRBV25-1 RPL9P28 LCE2C LCE2B LCE2D FTMT CICP8 CICP1 SSX3 YBX1P6 NAALADL2-AS2 GOLGA2P4 NEUROD6 RPL12P33 TTTY14 RPS2P44 CCDC83 SPACA7 RPS4XP14 HNRNPLP1 KRT71 RNU6V
SNORD84 MIR3909 SLC9A3P3 FTLP6 PHF2P2 BTBD9-AS1 LARS2-AS1 HMGA1P3 TRGV6 TRGV1 MRPS15P1 SIGLEC5 MRPL53P1 RNU6-6P STPG2-AS1 MIR3176 LRRC52 RPS7P4 CLIC1P1 MIR548AA1 TAF9BP1 DCAF4L2 PFN1P6 RNA5SP440 SCGB3A2
GAGE2D ATP6V0CP1 RPL23AP50 MYO5BP1 POLR3DP1 RIT2 H3P36 RPL36A UBE2HP1 OR2A2 LPP-AS1 VN1R80P CCT6P2 RPS4XP5 CLCA3P OR2A14 HNRNPA1P24 HNRNPA1P26 MYOG EIF4A1P8 SNAP23P1 CDC50CP METTL21AP1 ROPN1 ARPC3P2
RAB5CP1 USF1P1 POM121L14P SLC25A6P2 ATP8A2P3 TLK1P1 MAP2K1P1 RNA5SP393 NDUFB1P1 RNU6-33P TOX4P1 LCE3E MMP10 SNORD70 GPR6 FKSG49 TRBV27 KRTAP17-1 DEFB123 DEFB4A MTND1P10 ERVV-1 TBX20 PSG8 CSAG1
SIDT1-AS1 IQCF5-AS1 SLC2A7 VPS26AP1 CEACAMP3 KRTAP2-3 ONECUT3 SNORA78 TRAV38-1 TMEM256P1 SPANXN5 KRT16P2 PSG4 EEF1GP4 LIPM SPIC PCED1CP GPR101 SSR4P1 TMEM235 OR10H1 ESRRAP1 C8orf74 LHFPL5 PGAM4P1
NKX6-2 TRBV10-2 SNORD125 GABRA3 RPS3AP53 RFX4 IL20RB-AS1 VAX1 PLA2G2F ATP13A5-AS1 H3C7 RPL29P33 SNORA17B CRIPTO3 RNA5SP78 TRIM40 PNLIPRP3 CNTNAP5 DDTL OR7E90P GLYATL1B DCD SBSN VN1R84P EEF1A1P22
LINC00601 HTR3B GABRA5 BOLL MTRNR2L9 HRH3 RHBDF1P1 FAM149B1P1 ASIC5 LINC02899 SNORA51 HNRNPKP2 GOLGA8UP SULT1C3 EEF1B2P1 UGT1A6 OFCC1 KPRP SMCP PSMA6P2 SNORA40 SNORA48 SSTR5-AS1 PIP5K1P1 RANP8
AGRP UBA52P8 IL36RN LCE1B KRT1 RHOT1P3 ETFRF1 RNU4-2 KNOP1P2 HMGN1P24 RNU5B-1 SNORA84 CTAGE11P MIR877 C1orf185 RPL13AP3 LINC00635 MIR5188 RNA5SP21 HNRNPA1P6 PAGE5 RNU6-1 RPL30P4 SEPTIN14P23 CHIAP3
CICP10 IFNB1 RNA5-8SP6 LSM3P5 PAGE1 SDCBPP2 IGHV1OR15-6 BRD7P5 RPL27AP NOX3 PSMD10P3 EFCAB9 SETP10 PGGT1BP1 SNORD116-27 SPMIP10 LATS2-AS1 CSNK1A1P3 PRDX2P1 CAP1P2 RNU6ATAC4P CHORDC2P RPL9P30 RNA5SP195 EEF1A1P17
PA2G4P1 RPL21P121 MIR5091 RN7SKP9 RNA5SP260 CGB3 NPM1P50 YBX1P3 KRTAP9-8 OR10AC1 H2AC9P CBLL2 COX7BP2 IKBKE-AS1 KRTAP4-9 KRTAP4-4 KRTAP12-2 RPS27AP1 HMX1 GCSHP4 GAGE12J OR52B2 MICOS10P2 LINC00678 LDHBP1
IFIT6P RNU105B MRPS21P9 OR10A4 RPS10P28 DEFB109A KRTAP10-9 MAGEA6 IGFL3 LCE1F TIFAB MIR4680 NPM1P49 RPL31P58 KRTAP10-12 IDSP1 ACTRT1 LIPK GAGE2A ACTL8 CIMIP7 KCNJ6-AS1 ROPN1L-AS1 NPM1P18 NPM1P19
HNRNPA1P28 DDX11L5 CCR8 ADIG PPIL1P1 SNORD116-19 MIR1302-3 UBBP1 DPRXP5 DPRXP1 OR52E6 TEX55 IQCF5 IKBKGP1 DOCK9-AS1 MIR4260 RPL5P9 CCNJP2 HMGB1P23 TRIM60P14 COX6B1P4 PABPC1L2A TRBV7-4 GYPB OR52H2P
EIF2S2P5 SLIT1 TRAV25 LINC00347 SIX3-AS1 SULT6B1 FGF6 HTR3E SPRR2C RPS7P7 ZNHIT1P1 PRB1 ZNF385D-AS1 YBX1P8 CNN2P8 IGLV5-48 GGT8P TAS2R1 H2AC10P GRXCR2 NEUROD4 HTR3D ATXN3L SLC22A9 PPIAP14
MUC22 INSM1 FKBP4P1 OR2S2 MTND1P36 LINC00698 SLC25A24P1 NIPA2P1 H2AC14 OR13F1 HTR1A RPL29P30 FMO7P RPL17P17 C18orf63 MTHFD1P1 AGBL1 MORF4L1P5 PAX4 EIF4A1P1 RPS17P1 KPLCE CSTL1 NPCDR1 RPS12P2
BCORP1 LINC00305 MUC7 RPL5P25 GRM7-AS2 CACNG5 AMBN ANAPC10P1 OR6S1 TAS2R38 PPP1R27 ZFY BDP1P NHS-AS1 FGF12-AS3 RPS2P41 CHRM3-AS1 PHOX2B CNN2P4 FABP7 AGBL1-AS1 MIR3180-1 LINC01193 SNORA63 IMMTP1
NPPB RPL15P18 POTED ARPP21 SNORA58 KLK15 SNORA30 ANKRD1 PROP1 KANSL1-AS1 EEF1A1P38 SNORA50A LCE1E AIRN RPS12P31 KRT2 GSTA5 PRR27 CFAP298 ZIM3 TG KRT8P8 CALCR PNPT1P1 OR7E66P
CKS1BP7 TEX13A GABRB1 HNRNPA1P41 DISC1FP1 CACNG3 FBXO48 MIP SNORA70F SNORD19B KCNJ6 UBE2F-SCLY KRTAP2-2 KRTAP2-1 PPIAP9 RPL32P33 STH TCP1P1 IFNWP9 SDAD1P2 GUSBP8 KRTAP10-1 PGAM5P1 THRAP3P1 RPL3P9
GFRAL RPSAP51 RNU6-36P HMGB1P4 DSCR8 UBE2CP4 RPL29P7 ADAM5 RPL17P26 MIR34A RPL17P22 TEX47 LCE6A KRTAP19-3 RNA5SP496 NAP1L1P3 NAV2-IT1 FTH1P27 SCP2D1 RNA5SP382 SNORD105 FABP5P6 PA2G4P2 RPL23AP4 OR8G3
KRTAP10-5 TRDV2 ZFYVE9P1 RPL34P33 MIR628 MIR623 NRON KRTAP8-1 RNY4P17 SNORA17A KRTAP9-3 GOLGA7B-DT MIR3680-1 HSFY3P CTNNA1P1 KRTAP13-2 RPS3AP22 RNY1P6 KRTAP4-6 HMGN1P28 HMGB3P1 PPP1R1AP1 RPS4XP13 NRBF2P3 RPL37AP8
RPL26P37 XRCC6P1 SDHCP3 DNAJC19P6 MIR4723 LINC02877 MIR4441 ELOBP2 ELOBP4 SNORA70B MT1HL1 OR7E26P RPS29P22 HMGN2P20 MIR1908 QRSL1P1 FAM204BP OSTCP5 NOXO1 LDHAP5 NDUFAF4P4 CDC42P1 DBIP2 ELOA3DP RPS14P4
MIR4761 HNRNPA3P4 CYCSP2 TIMM9P1 RNA5SP152 PKMP5 RPS26P4 OR1N2 MIR604 CIBAR1P2 ATP6V0E1P3 ADIPOR1P2 MIR4754 KHSRPP1 SNORD77 MIR571 MIR579 MIR548O TOMM22P5 AFG3L2P1 IQCF2 FDPSP5 MIR643 IFNA14 PPIAP26
MT4 HMGN1P9 BIN2P1 MYF5 SNORD69 FRMD8P1 KCND3-IT1 WASF3-AS1 IL38 ACTBP9 GLYATL1P1 SPANXN3 MTND5P8 MYADML CDH12P4 TMEFF1 POLD2P1 TIMCCP1 OR2M3 MRRFP1 DNM1P28 THAP12P2 OR5AU1 GNRHR2P1 HYAL6P
MOS CFAP95-DT HSP90AA6P FAM25G TRAV35 PAICSP5 CIB3 NKAIN1P1 KRT8P34 HNRNPA1P1 MYO5BP3 MAGEB3 TULP3P1 FIMP1 RPL5P15 PTCSC3 PSMC1P7 TAAR6 CSAG4 IGHV3OR16-9 PHF5AP1 TRIM51JP ACE3P LRRC72 ZNF861P
CTAGE16P PPP1R2P2 NOBOX CST8 DPPA3P2 OR4K15 CRH OR10W1 UCMA BECN2 HNRNPCL2 MYZAP MIR124-2HG EIF4A1P9 MRPL15P1 FABP12 ANKRD30BP1 CNN2P2 SNX5P1 LINC01555 PRNT PPY2P CROCCP1 NANOGP1 ZNF969P
IGHV1-17 OR11H12 XKR9 NUS1P3 AKR1B10P1 IFNL3 GLYATL1P4 PPP1R12BP1 KRT8P30 PSMA8 HNRNPA3P14 HSP90AA4P ANHX BIRC5 LINC00557 MTRNR2L1 GS1-600G8.3 SDHDP2 CYP46A4P RNA5SP122 SPANXN1 KLHL6-AS1 KRTAP29-1 ABHD17AP1 CTD-2118P12.1
FGF21 IGHV3-71 ENTR1P1 OR5P3 ZNF630-AS1 GYG2P1 WTAPP1 SNORA77 HMGB3P27 DPPA2 GAPDHP48 RPS23P6 H4C3 MMP26 KRT85 OR10H3 HNRNPUP1 KRT77 LORICRIN NOTO SYNPR CPLX2 LINC00901 MRGPRG-AS1 SNORA62
CTAG2 ANKRD30A HSPA8P1 UBBP4 RNU6-2 MLIP-AS1 VN1R28P SGO1 TIMM8B COX6B1P5 AS3MT XIRP2 LINC00928 CKM PSMA2P1 FDCSP PRSS48 PRDX2P3 DCAF8L1 ATP5F1EP2 LINC02909 ACTA1 ANKRD20A7P MTND5P25 HMGB1P24
SUCLA2 RPL9P18 MRPL37P1 RHOT1P1 GAPDHP58 LINC00705 TOPAZ1 PFN1P3 CT45A5 NUDT19P4 RNA5SP320 RPL15P20 MYL12BP3 RN7SL3 KRT19P4 PHB1P3 FSHB FOXL3-OT1 TVP23CP1 NKX2-1-AS1 HIGD1AP8 HMGN2P38 DUSP21 UNC93B8 RNU6-15P
OR14K1 TPM3P8 OR55B1P MIR1236 ALDOAP1 MIR5093 SUCLA2P3 KRT18P6 EIF3KP2 ELOA3BP RNY4 RNA5SP467 RNA5SP464 OR6B1 LINC00278 OR2W6P KRTAP4-5 AHCYP7 BLOC1S3 RN7SL5P SNORA49 MIR567 RPS10P14 BANF1P4 RPS6P20
RCC2P4 RFPL3 RPL27P12 MIR4477A MIR608 SNORD116-26 TRAF6P1 GAPDHP45 OSTCP1 SNORD117 ATG10-AS1 VTN GJA6P RNY4P25 OR5H6 RPS15AP18 RPL21P17 LINC00851 EIF4E2P1 FXYD6P2 SLC9A9-AS1 OR51B8P TUBBP6 TAB3P1 NIPA2P4
ATP5PBP3 NANOS2 OR8D4 RPL5P14 TRBV21-1 KRTAP19-8 FDPSP8 LINC01551 AMMECR1LP1 C10orf120 TMEM225 MAP1LC3P SNORA11B IFNA16 LINC00616 RPL39P6 GSC2 OR2M2 OR10C1 VN1R10P CROCCP5 TAS2R39 HNRNPA1P39 HELT OR4M1
OR2T2 MYADML2 SNRPGP3 GAPDHP34 DUXA RAB42P1 PGAM1P10 TRBV10-1 OR6N1 TRBV20OR9-2 UGT1A12P FAM224B CLCP1 OR10D4P OR2G3 F8A3 OR2G2 PCGF7P DYNLT3P1 RPL21P109 TSPY2 TRBV6-9 GAPDHP66 LINC00454 MACROD2-IT1
LINC00381 CLEC2A AZGP1P2 TRIM49B POM121L12 SNORA50C OR2T1 HNRNPA1P30 ZCCHC13 S100A7A PCDH8P1 PHB1P11 TRIM43CP SLC35G5 OR4B1 CGB5 CCDC172 ZSWIM5P3 TRIM60 KCNMB3P1 OR52R1 OR5H14 GNAT3 OR1D2 ABCB10P1
EGFLAM-AS4 OR5L1 CTSLP8 PTRHD1 RFPL4AL1 OR10J1 IFNA6 CHIAP2 SUB1P2 OR4C10P TPMTP1 REG4 RPL7AP65 OR52E8 TGIF2LX CTSLP6 ADK TRBV29OR9-2 SLC16A1P1 CRIPTOP6 CD80 PRSS29P RNA5SP368 RNA5SP283 CNN2P6
CEACAM18 SPRR2G IGLCOR22-1 XRCC6P4 IFNWP2 OR10H5 OR4N5 LINC00112 OR10A6 OR8U1 NPAP1P6 CYP2AB1P HNRNPA1P3 SGO1-AS1 ARSDP1 LINC00588 GAPDHP71 TTC4P1 CHCHD2P7 MSGN1 SLC36A3 SPMAP2 TLX1NB CUBNP2 ELK2AP
SNORA18 LINC02915 AMTN NCKAP5-IT1 GPR139 DEFB132 TRIM53CP STMN2 OR2W2P MIR1184-1 OR4K17 NRG1-IT1 ATP12A CCDC140 H4C15 OR7E85P OSBPL9P4 ATXN8OS OR7E89P SF3A3P1 MAGEB6B CEACAMP10 CCDC179 EPS15P1 SLC39A12-AS1
QRSL1P3 KRT31 OR4D8P PASD1 CASP14 CMC2 SNCB LHX2 LINC00525 PRPF38AP1 MIR632 SNORD4B LINC00265-3P ZKSCAN8P2 ZFY-AS1 RNA5SP245 SNORD116-6 RAC1P3 H4C13 KRTAP19-5 ATP5PFP1 GYG1P1 NAP1L1P2 SUB1P4 NPAP1P2
SNORD45B RPL13P2 SNX18P25 ATP1B3P1 FAM224A SNORD116-7 XAGE3 RPL35AP31 RPL3P10 PTP4A1P3 CDY4P MTCO3P2 NALF1-IT1 GAGE12I MIR4677 HMGA1P1 ZFP64P1 RPL31P7 ATP5MGP6 SNORA36B TRBV8-2 ZNF839P1 SNORD11B MIR3138 SNORD36A
TEDAR RNA5SP44 ZNF885P EEF1DP5 CDH12P3 BANF1P5 RNA5SP379 SNORD62A TSEN15P1 SNORD116-17 MIR130B ZNF705CP SNORD103B PPIAP21 RPS26P2 ATP5MFP1 OR2A12 GPR33 MRPL3P1 RPL7P48 OR4K1 CELF2-AS2 MIR576 TRBV6-7 OR7E15P
ARHGAP22-IT1 MIR580 GYG1P3 GPHB5 SLC25A5P3 RNA5SP242 RPL6P30 DDX10P2 IGLV3-13 NFE2L3P1 MIR646 FKBP1AP2 KRTAP12-3 CDRT8 FXYD6P1 NPM1P11 HMGN1P17 KRT8P1 HMGN1P10 LDHBP2 HNRNPA1P31 PCAT2 MIR657 HNRNPA3P13 CDRT15L2
RNU5F-4P FBXO36-IT1 TERF1P3 OR5B1P OR5H3P PPP6R2P1 OR10G9 OR56A1 SPTLC1P5 RNASEH2CP1 SDHCP1 OR6K6 GHRH ASAH2B OR13H1 KRT18P1 TNN OR10P1 PATE1 OR8I2 IL31 MTND5P16 RPL11P5 APOC2 ADAM6
RESP18 TRBV7-7 SNX18P23 GOLGA8CP EFCAB3 OR10K1 DEFB116 RPL31P60 TAS2R16 OR5M4P LZTS1-AS1 C15orf32 MAGEB16 RAD21-AS1 KIF4CP RNU1-27P RPS3AP30 LINC00445 OR9I1 CHCHD3P2 POTEA RPL5P8 CXXC1P1 AK4P6 OR10J3
OR7D4 RPS7P2 DSCR10 STATH OR6C70 OR7E155P GEMIN8P2 NRBF2P1 OR6C65 RPS3AP46 PPP1R3A PEX5L-AS1 SMR3B CXADRP3 MYL1 CSH1 OR6C3 DUX4L9 NKX2-4 SLC25A5P8 DNM1P32 PCNAP1 SOX5P1 OR5AR1 SPANXC
MIR1272 UCHL3 VN2R11P NANOGP6 MDGA2 OR1A1 OPN1MW2 H2AC1 OR2U1P OSTM1-AS1 RPS6P8 ARSFP1 EI24P4 UGT1A11P ALDH7A1P2 RPL12P41 RNA5SP290 PCDH15 POLR3KP2 MYL2 TSGA10IP SPATA31D3 ZNF587P1 EMBP1 MRGPRG
OR5AK2 DNA2 FTLP17 NLGN4Y SERPINB12 FCF1P8 RPL21P120 BHLHE23 CALR4P CACNA1C-IT1 HAUS1P2 OR8J1 CENPO LINC00656 SOX14 SPMIP7 RPS12P27 HCG20 LINC00029 H2AC6 MTUS2-AS2 OR14C36 MIR5187 ITPK1-AS1 OR2T11
RPL15P2 RBMXP1 IPMKP1 SLC26A7 RPL5P32 SCD OR4Q3 SLC25A51P1 LINC00276 SUMO4 IL21 GLDCP1 NUP210P1 MED28P8 NMU EIF4A1P6 OR4D10 PLGLA GFAP PPIAL4A KRTAP3-2 OR4K13 SMARCE1P1 FLT1P1 PRKACG
LRRTM4 TUBBP10 CSRP3 KLHL40 DSCAM-AS1 LINC00571 NME1-NME2 OR8D2 NRG1

Set: fallopian tube
Either of a pair of slender ducts through which ova pass from the ovaries to the uterus in the female reproductive system of humans and higher mammals. (BRENDA Tissue and Enzyme Source Ontology, BTO_0000980)
